Organism: Saccharomyces cerevisiae S288C
Source: Alliance of Genome Resources disease annotations
Evidence codes: IEA electronic annotation

Associated genes (1):
- ARG4 (argininosuccinate lyase ARG4): marker via orthology, IEA based on ASL (Hsa) | implicated via orthology, IEA based on ASL (Hsa), Argl (Dme), Asl (Mmu)

Disease: argininosuccinic aciduria
An amino acid metabolic disorder that involves the accumulation of argininosuccinic acid (ASA) in the blood and urine.
Identifier: DOID:14755
Synonyms: arginino succinase deficiencies; Argininosuccinase Deficiency; arginino succinase deficiency; Argininosuccinate Acidemia; Argininosuccinate Acidemias; Argininosuccinate Lyase Deficiencies
Parent terms: is a urea cycle disorder
